SLC43A2 (Homo sapiens): relations recorded in curated interaction databases

SLC43A2 interacts with CYSRT1 (IntAct/BioGRID) [PMID 32296183]; ELAVL1 (BioGRID) [PMID 19322201]; F2RL1 (IntAct/BioGRID) [PMID 28298427]; HRH1 (IntAct/BioGRID) [PMID 28298427]; KRT35 (IntAct/BioGRID) [PMID 32296183]; KRTAP1-1 (IntAct/BioGRID) [PMID 32296183]; KRTAP1-3 (IntAct/BioGRID) [PMID 32296183]; KRTAP10-3 (BioGRID) [PMID 25416956]; NBPF19 (BioGRID) [PMID 32296183]; NOTCH2NLA (BioGRID) [PMID 32296183]; NOTCH2NLC (IntAct) [PMID 32296183]; RIGI (BioGRID) [PMID 32513696]; TRIM25 (BioGRID) [PMID 29117863]; YIPF3 (IntAct/BioGRID) [PMID 28514442, 33961781].